pentose transmembrane transporter activity
Escherichia coli K-12, Gene Ontology annotations

Enables the transfer of a pentose sugar from one side of a membrane to the other. Pentose is a monosaccharide with 5 carbon atoms.

Identifier: GO:0015146
Parent terms: is a monosaccharide transmembrane transporter activity
Child terms with annotated genes: D-xylose transmembrane transporter activity (2); D-ribose transmembrane transporter activity (2); arabinose transmembrane transporter activity (6)
Aspect: molecular function
Evidence codes: IDA direct assay

Complexes and other annotated entities (1):
- D-mannose-specific enzyme II complex: enables, IDA PMID:2999119

Further genes annotated to more specific terms (9):
alsA araE araG araH fucP rbsA rbsC xylE xylG
